ADP transmembrane transporter activity
Candida albicans SC5314, Gene Ontology annotations

Enables the transfer of ADP, adenosine diphosphate, from one side of a membrane to the other.

Identifier: GO:0015217
Parent terms: is a adenine nucleotide transmembrane transporter activity; is a purine ribonucleotide transmembrane transporter activity
Child terms with annotated genes: ATP:ADP antiporter activity (1)
Aspect: molecular function
Evidence codes: IBA biological aspect of ancestor

Genes annotated directly (2):
- ANT1 (Ant1p): enables, IBA
- CAALFM_C304630WA (uncharacterized protein): enables, IBA

Further genes annotated to more specific terms (1):
PET9
